Plasmodium Plasmepsin 2 (Malaria PLA2)
Therapeutic Target Database, patented-recorded target

Gene: Malaria PLA2
Synonyms: Plasmepsin-2; PFAPD; Aspartic hemoglobinase II
Class: Peptidase
EC number: EC 3.4.23.39
Function: Hydrolysis of the bonds linking certain hydrophobic residues in hemoglobin or globin. Also cleaves small molecules substrates such as Ala-Leu-Glu-Arg-Thr-Phe-|-Phe(NO(2))-Ser-Phe-Pro-Thr.

Drugs by highest clinical status
Patented: US9353089, 135 (inhibitor); US9353089, 330 (inhibitor); US9353089, 327 (inhibitor)
Terminated: Pepstatin (inhibitor)
Investigative: PS-662477 (inhibitor); KNI-10740 (inhibitor); KNI-10265 (inhibitor); KNI-10124 (inhibitor); KNI-10761 (inhibitor); KNI-10113 (inhibitor); KNI-10313 (inhibitor); KNI-10758 (inhibitor); KNI-10332 (inhibitor); KNI-10282 (inhibitor); KNI-10074 (inhibitor); KNI-1293 (inhibitor); KNI-10033 (inhibitor); KNI-10342 (inhibitor); KNI-10737 (inhibitor); KNI-10095 (inhibitor); KNI-10538 (inhibitor); KNI-10094 (inhibitor); KNI-10081 (inhibitor); KNI-10217 (inhibitor); KNI-10763 (inhibitor); PS-444035 (inhibitor); KNI-10526 (inhibitor); KNI-10232 (inhibitor); PS-222036 (inhibitor); PS-725074 (inhibitor); KNI-10061 (inhibitor); KNI-10125 (inhibitor); KNI-10079 (inhibitor); KNI-10314 (inhibitor); KNI-10088 (inhibitor); KNI-10283 (inhibitor); KNI-10260 (inhibitor); KNI-10255 (inhibitor); KNI-10155 (inhibitor); KNI-10529 (inhibitor); KNI-10216 (inhibitor); KNI-10266 (inhibitor); KNI-10762 (inhibitor); KNI-10541 (inhibitor); KNI-10742 (inhibitor); PS-154636-1 (inhibitor); KNI-10106 (inhibitor); KNI-10152 (inhibitor); KNI-10759 (inhibitor); KNI-10368 (inhibitor); KNI-10092 (inhibitor); KNI-10087 (inhibitor); KNI-727 (inhibitor); KNI-10315 (inhibitor); KNI-10256 (inhibitor); KNI-10743 (inhibitor); KNI-10741 (inhibitor); KNI-227 (inhibitor); KNI-10539 (inhibitor); N-(R-Carboxy-Ethyl)-Alpha-(S)-(2-Phenylethyl) (inhibitor); KNI-10093 (inhibitor); KNI-10316 (inhibitor); KNI-10080 (inhibitor); KNI-10062 (inhibitor)
Investigative: KNI-10372 (inhibitor); KNI-10369 (inhibitor); KNI-10341 (inhibitor); KNI-10760 (inhibitor); KNI-10527 (inhibitor); PS-777621 (inhibitor); KNI-10006 (inhibitor); Leupeptin (inhibitor); E-64 (inhibitor)
